Organism: Homo sapiens
Source: Rat Genome Database disease ontology annotations
Evidence codes: IAGP association of genotype and phenotype

Genes annotated directly (12):
- WAS (WASP actin nucleation promoting factor): IAGP from ClinVar PMID:11167787
- SPOP (speckle type BTB/POZ protein): IAGP from ClinVar PMID:25741868
- CLPB (ClpB family mitochondrial disaggregase): IAGP from ClinVar PMID:16199547
- ADAMTS13 (ADAM metallopeptidase with thrombospondin type 1 motif 13): IAGP from ClinVar PMID:21676167
- ASXL3 (ASXL transcriptional regulator 3): IAGP from ClinVar PMID:25741868
- MYRF (myelin regulatory factor): IAGP from ClinVar
- NHS (NHS actin remodeling regulator): IAGP from ClinVar PMID:14564667
- CD36 (CD36 molecule (CD36 blood group)): IAGP from ClinVar PMID:25741868
- IL13 (interleukin 13): susceptibility, IAGP PMID:16166103
- ITGB3 (integrin subunit beta 3): IAGP from ClinVar PMID:16199547
- SETD5 (SET domain containing 5): IAGP from ClinVar PMID:25741868
- CD46 (CD46 molecule): IAGP from ClinVar

Further genes annotated to more specific terms (61):
- PLAT (plasminogen activator, tissue type)
- ITGA2B (integrin subunit alpha 2b)
- IL10 (interleukin 10)
- TGFB1 (transforming growth factor beta 1)
- FCGR3A (Fc gamma receptor IIIa)
- VWF (von Willebrand factor)
- ACE (angiotensin I converting enzyme)
- IGF1 (insulin like growth factor 1)
- GSTT1 (glutathione S-transferase theta 1)
- IL4 (interleukin 4)
- AP3B1 (adaptor related protein complex 3 subunit beta 1)
- PECAM1 (platelet and endothelial cell adhesion molecule 1)
- DNMT3B (DNA methyltransferase 3 beta)
- AP4M1 (adaptor related protein complex 4 subunit mu 1)
- MIR409 (microRNA 409)
- PKD1 (polycystin 1, transient receptor potential channel interacting)
- CD40LG (CD40 ligand)
- F3 (coagulation factor III, tissue factor)
- TFPI (tissue factor pathway inhibitor)
- HLA-DRB1 (major histocompatibility complex, class II, DR beta 1)
- FAS (Fas cell surface death receptor)
- IL1B (interleukin 1 beta)
- PON1 (paraoxonase 1)
- IL2 (interleukin 2)
- IKZF1 (IKAROS family zinc finger 1)
- PROC (protein C, inactivator of coagulation factors Va and VIIIa)
- ALB (albumin)
- FCGR2B (Fc gamma receptor IIb)
- DOCK8 (dedicator of cytokinesis 8)
- FCGR2A (Fc gamma receptor IIa)
- AGT (angiotensinogen)
- CD86 (CD86 molecule)
- IL1A (interleukin 1 alpha)
- MEFV (MEFV innate immunity regulator, pyrin)
- PF4 (platelet factor 4)
- CFI (complement factor I)
- CCL2 (C-C motif chemokine ligand 2)
- NFKB1 (nuclear factor kappa B subunit 1)
- HLA-DQB1 (major histocompatibility complex, class II, DQ beta 1)
- IL1RN (interleukin 1 receptor antagonist)
- IL18 (interleukin 18)
- PLAU (plasminogen activator, urokinase)
- HMOX1 (heme oxygenase 1)
- SOCS1 (suppressor of cytokine signaling 1)
- DNMT3A (DNA methyltransferase 3 alpha)
- IL5 (interleukin 5)
- GP1BA (glycoprotein Ib platelet subunit alpha)
- IL27 (interleukin 27)
- CD40 (CD40 molecule)
- ABCC2 (ATP binding cassette subfamily C member 2)
- PTPN22 (protein tyrosine phosphatase non-receptor type 22)
- TNFRSF13B (TNF receptor superfamily member 13B)
- LRBA (LPS responsive beige-like anchor protein)
- GP9 (glycoprotein IX platelet)
- KNG1 (kininogen 1)
- MIR130A (microRNA 130a)
- C3 (complement C3)
- THBD (thrombomodulin)
- GSTM1 (glutathione S-transferase mu 1)
- DPYD (dihydropyrimidine dehydrogenase)
- HLA-DQA1 (major histocompatibility complex, class II, DQ alpha 1)

Disease: purpura
Purplish or brownish red discoloration, easily visible through the epidermis, caused by hemorrhage into the tissues. When the size of the discolorization is >2-3 cm it is generally called Ecchymoses (ECCHYMOSIS).
Identifier: DOID:3326
Synonyms: petechiae; purpuras; purpuric disorder
Parent terms: is a blood coagulation disease; is a hemorrhagic disease; is a Skin Manifestations; is a Hemorrhage
Child terms with annotated genes: purpura fulminans (1); IgA vasculitis (16); Thrombocytopenic Purpura (52)
